# pulmonary valve stenosis

Organism: Mus musculus (genes given as human orthologs)
Source: Harmonizome dataset MPO Gene-Phenotype Associations
Set type: phenotype
Association: gene-phenotype associations from phenotyping studies of knockout mice
Measurement: association by various assays depending on phenotype

Genes (10):
- ACKR3 (atypical chemokine receptor 3)
- ADAM19 (ADAM metallopeptidase domain 19)
- FGFRL1 (fibroblast growth factor receptor like 1)
- GATA4 (GATA binding protein 4)
- HBEGF (heparin binding EGF like growth factor)
- HEY2 (hes related family bHLH transcription factor with YRPW motif 2)
- NTF3 (neurotrophin 3)
- NTRK3 (neurotrophic receptor tyrosine kinase 3)
- PHC1 (polyhomeotic homolog 1)
- TFAP2A (transcription factor AP-2 alpha)

Link: http://www.informatics.jax.org/searches/Phat.cgi?id=MP:0006128
